# 5'-nucleotidase activity

Organism: Escherichia coli K-12
Source: Gene Ontology annotations
Aspect: molecular function
Evidence codes: EXP inferred from experiment; IBA biological aspect of ancestor; IDA direct assay; IEA electronic annotation

Catalysis of the reaction: a nucleoside 5'-phosphate + H2O = a nucleoside + phosphate.

Genes annotated directly (5):
- umpH (UMP phosphatase): enables, IDA PMID:16430214; IEA
- ushA (5'-nucleotidase/UDP-sugar hydrolase): enables, IDA PMID:23333297; IDA PMID:5341265; IEA; IBA
- yjjG (pyrimidine 5'-nucleotidase YjjG): enables, EXP PMID:15489502; IDA PMID:16990279; IDA PMID:17286574; IEA; 1 more
- yrfG (purine nucleotidase): enables, IDA PMID:16990279; IEA
- umpG (broad specificity 5'(3')-nucleotidase and polyphosphatase): enables, IDA PMID:15489502; IEA; IBA

Further genes annotated to more specific terms (2):
yfbR, yfdR

Identifier: GO:0008253
Synonyms: 5' nucleotidase activity
Parent terms: is a nucleotidase activity
Child terms with annotated genes: 5'-deoxynucleotidase activity (4)
